Organism: Homo sapiens
Source: Enrichr library Orphanet Augmented 2021
Set type: genes associated with a disease
Resource: http://www.orphadata.org/

Genes (107):
- ABCA7 (ATP binding cassette subfamily A member 7)
- ABHD12 (abhydrolase domain containing 12, lysophospholipase)
- ABR (ABR activator of RhoGEF and GTPase)
- ACP2 (acid phosphatase 2, lysosomal)
- ADAM15 (ADAM metallopeptidase domain 15)
- ADAP1 (ArfGAP with dual PH domains 1)
- AGAP3 (ArfGAP with GTPase domain, ankyrin repeat and PH domain 3)
- AIFM3 (AIF family member 3)
- AP1B1 (adaptor related protein complex 1 subunit beta 1)
- APLP2 (amyloid beta precursor like protein 2)
- APP (amyloid beta precursor protein)
- ARAP1 (ArfGAP with RhoGAP domain, ankyrin repeat and PH domain 1)
- ARHGEF10L (Rho guanine nucleotide exchange factor 10 like)
- ARHGEF11 (Rho guanine nucleotide exchange factor 11)
- ARHGEF18 (Rho/Rac guanine nucleotide exchange factor 18)
- ARL8A (ARF like GTPase 8A)
- ARRDC1 (arrestin domain containing 1)
- ATP13A1 (ATPase 13A1)
- ATP13A2 (ATPase cation transporting 13A2)
- ATP6AP1 (ATPase H+ transporting accessory protein 1)
- CEBPA (CCAAT enhancer binding protein alpha)
- CLCN7 (Cl-/H+ antiporter 7)
- CNDP2 (carnosine dipeptidase 2)
- CORO1B (coronin 1B)
- CST3 (cystatin C)
- CTSD (cathepsin D)
- CTSZ (cathepsin Z)
- CYP27A1 (cytochrome P450 family 27 subfamily A member 1)
- CYP2S1 (cytochrome P450 family 2 subfamily S member 1)
- DAGLA (diacylglycerol lipase alpha)
- DGCR2 (DiGeorge syndrome critical region gene 2)
- DNAJC5 (DnaJ heat shock protein family (Hsp40) member C5)
- DNM2 (dynamin 2)
- ENTPD6 (ectonucleoside triphosphate diphosphohydrolase 6)
- FAAH (fatty acid amide hydrolase)
- FUCA1 (alpha-L-fucosidase 1)
- GAA (alpha glucosidase)
- GAK (cyclin G associated kinase)
- GM2A (ganglioside GM2 activator)
- GNB2 (G protein subunit beta 2)
- GRAMD4 (GRAM domain containing 4)
- GRINA (glutamate ionotropic receptor NMDA type subunit associated protein 1)
- GRN (granulin precursor)
- IGSF8 (immunoglobulin superfamily member 8)
- IQSEC2 (IQ motif and Sec7 domain ArfGEF 2)
- ITPK1 (inositol-tetrakisphosphate 1-kinase)
- ITPKC (inositol-trisphosphate 3-kinase C)
- KCNK13 (potassium two pore domain channel subfamily K member 13)
- KCNQ1 (potassium voltage-gated channel subfamily Q member 1)
- KIAA0930 (KIAA0930)
- KIFC2 (kinesin family member C2)
- LAMP1 (lysosome associated membrane protein 1)
- MAN2B1 (mannosidase alpha class 2B member 1)
- MAP3K11 (mitogen-activated protein kinase kinase kinase 11)
- MARK2 (microtubule affinity regulating kinase 2)
- MFSD12 (major facilitator superfamily domain containing 12)
- MGAT1 (alpha-1,3-mannosyl-glycoprotein 2-beta-N-acetylglucosaminyltransferase)
- MINK1 (misshapen like kinase 1)
- MMP9 (matrix metallopeptidase 9)
- MROH1 (maestro heat like repeat family member 1)
- NAGLU (N-acetyl-alpha-glucosaminidase)
- NOXA1 (NADPH oxidase activator 1)
- OGFR (opioid growth factor receptor)
- OS9 (OS9 endoplasmic reticulum lectin)
- PDXK (pyridoxal kinase)
- PGAP3 (post-GPI attachment to proteins phospholipase 3)
- PICK1 (protein interacting with PRKCA 1)
- PITPNM1 (phosphatidylinositol transfer protein membrane associated 1)
- PLD2 (phospholipase D2)
- PLD3 (phospholipase D family member 3)
- PLXNB2 (plexin B2)
- PNPLA6 (patatin like domain 6, lysophospholipase)
- POR (cytochrome p450 oxidoreductase)
- PRSS36 (serine protease 36)
- PSAP (prosaposin)
- PSEN1 (presenilin 1)
- PSEN2 (presenilin 2)
- PWWP2B (PWWP domain containing 2B)
- RAB40C (RAB40C, member RAS oncogene family)
- RAPGEF1 (Rap guanine nucleotide exchange factor 1)
- RNF31 (ring finger protein 31)
- RPS6KA4 (ribosomal protein S6 kinase A4)
- RXRA (retinoid X receptor alpha)
- SBNO2 (strawberry notch homolog 2)
- SEMA4B (semaphorin 4B)
- SLC27A3 (solute carrier family 27 member 3)
- SLC38A10 (solute carrier family 38 member 10)
- SORL1 (sortilin related receptor 1)
- SPINT1 (serine peptidase inhibitor, Kunitz type 1)
- SSH3 (slingshot protein phosphatase 3)
- ST14 (ST14 transmembrane serine protease matriptase)
- STK11IP (serine/threonine kinase 11 interacting protein)
- TBC1D9B (TBC1 domain family member 9B)
- TMEM259 (transmembrane protein 259)
- TMEM94 (transmembrane protein 94)
- TNFSF13 (TNF superfamily member 13)
- TOMM40 (translocase of outer mitochondrial membrane 40)
- TREM2 (triggering receptor expressed on myeloid cells 2)
- TTYH3 (tweety family member 3)
- UNC93B1 (unc-93B1 regulator of TLR signaling)
- VAC14 (VAC14 component of PIKFYVE complex)
- VPS18 (VPS18 core subunit of CORVET and HOPS complexes)
- VPS37C (VPS37C subunit of ESCRT-I)
- WDR81 (WD repeat domain 81)
- ZBTB7B (zinc finger and BTB domain containing 7B)
- ZMYND15 (zinc finger MYND-type containing 15)
- ZNF710 (zinc finger protein 710)

Gene set: Early-onset autosomal dominant Alzheimer disease ORPHA:1020
